microRNA set: NAD catabolic process (GO:0019677)
Species: Homo sapiens
Database: miEAA, GO Annotations indirect mature

microRNAs (17):
hsa-miR-4482-5p, hsa-miR-6777-3p, hsa-miR-1295b-5p, hsa-miR-33a-3p, hsa-miR-4714-5p, hsa-miR-4307, hsa-miR-4691-3p, hsa-miR-3662, hsa-miR-3130-5p, hsa-miR-218-5p, hsa-miR-1912-3p, hsa-miR-4539, hsa-miR-4698, hsa-miR-181a-5p, hsa-miR-146a-3p, hsa-miR-4719, hsa-miR-3646
